Organism: Homo sapiens
Source: Alliance of Genome Resources disease annotations
Evidence codes: IEP expression pattern; IMP mutant phenotype

Associated genes (2):
- F3 (coagulation factor III, tissue factor): marker, IEP PMID:17969370
- THBD (thrombomodulin): implicated, IMP PMID:21885846

Disease: carotid artery thrombosis
Blood clot formation in any part of the CAROTID ARTERIES. This may produce CAROTID STENOSIS or occlusion of the vessel, leading to TRANSIENT ISCHEMIC ATTACK; CEREBRAL INFARCTION; or AMAUROSIS FUGAX.
Identifier: DOID:3410
Synonyms: carotid artery thromboses; Carotid Thrombosis; Common Carotid Artery Thrombosis; External Carotid Artery Thrombosis; internal carotid artery thrombosis
Parent terms: is a carotid artery disease; is a intracranial thrombosis
